# childhood-onset neurodegeneration with brain atrophy

Organism: Danio rerio
Source: Alliance of Genome Resources disease annotations
Evidence codes: IEA electronic annotation

A neurodegenerative disease characterized by loss of motor and cognitive skills between ages 2 and 7 years with progressive cerebral and cerebellar atrophy, resulting in the inability to walk, absence of language, and profound intellectual disability, that has material basis in heterozygous mutation in the UBTF gene on chromosome 17q21.31.

Associated genes (2):
- ubtf (upstream binding transcription factor): implicated via orthology, IEA based on UBTF (Hsa)
- ubtfl (upstream binding transcription factor, like): implicated via orthology, IEA based on UBTF (Hsa)

Identifier: DOID:0070474
Synonyms: childhood-onset motor and cognitive regression syndrome with extrapyramidal movement disorder; CONDBA; INFANTILE OR CHILDHOOD ONSET NEURODEGENERATIVE DISEASE, GLOBAL DEVELOPMENTAL DELAY, AND INTELLECTUAL DISABILITY; UBTF E210K NEUROREGRESSION SYNDROME; UBTF-RELATED CONDITION; UBTF-RELATED DISORDER
Parent terms: is a autosomal dominant disease; is a neurodegenerative disease; is a Atrophy
